Organism: Sus scrofa
Source: Gene Ontology annotations
Aspect: biological process
Evidence codes: IBA biological aspect of ancestor; IEA electronic annotation; ISS sequence or structural similarity

Genes annotated directly (5):
- HSP90AA1 (heat shock protein 90 alpha family class A member 1): involved in, ISS
- LRP11 (LDL receptor related protein 11): involved in, ISS (occurs in amygdala)
- SLC25A27 (solute carrier family 25 member 27): involved in, IBA
- UCP2 (uncoupling protein 2): involved in, IBA
- UCP3 (uncoupling protein 3): involved in, IBA

Genes annotated directly: involved in, IEA (6):
ACOT11 CHRNA7 CIRBP SCN11A TRPA1 ZNF516

Further genes annotated to more specific terms (6):
- CIDEA (cell death inducing DFFA like effector a)
- DNAJC3 (DnaJ heat shock protein family (Hsp40) member C3)
- EIF2AK3 (eukaryotic translation initiation factor 2 alpha kinase 3)
- EIF2AK4 (eukaryotic translation initiation factor 2 alpha kinase 4)
- RNF34 (ring finger protein 34)
- SAXO1 (stabilizer of axonemal microtubules 1)

GO term: response to cold
Any process that results in a change in state or activity of a cell or an organism (in terms of movement, secretion, enzyme production, gene expression, etc.) as a result of a cold stimulus, a temperature stimulus below the optimal temperature for that organism.
Identifier: GO:0009409
Parent terms: is a response to stress; is a response to temperature stimulus
Child terms with annotated genes: cold acclimation (1); cellular response to cold (7)
